PMC6343723-kcbt-20-02-1523849-s001.docx-0-CEBPA CEBPA
Homo sapiens, Enrichr library Rummagene transcription factors

Study: PMC6343723
Set type: gene sets mined from supplementary tables of open-access papers
Resource: https://rummagene.com/

Genes (20):
- CHEK1 (checkpoint kinase 1)
- CHEK2 (checkpoint kinase 2)
- CRKL (CRK like proto-oncogene, adaptor protein)
- CRLF2 (cytokine receptor like factor 2)
- CTNNB1 (catenin beta 1)
- DDR2 (discoidin domain receptor tyrosine kinase 2)
- DNMT3A (DNA methyltransferase 3 alpha)
- DOT1L (DOT1 like histone lysine methyltransferase)
- EGFR (epidermal growth factor receptor)
- EPHA3 (EPH receptor A3)
- EPHA5 (EPH receptor A5)
- EPHA6 (EPH receptor A6)
- EPHA7 (EPH receptor A7)
- EPHB1 (EPH receptor B1)
- EPHB4 (EPH receptor B4)
- EPHB6 (EPH receptor B6)
- ERBB2 (erb-b2 receptor tyrosine kinase 2)
- ERBB3 (erb-b2 receptor tyrosine kinase 3)
- ERBB4 (erb-b2 receptor tyrosine kinase 4)
- ERCC2 (ERCC excision repair 2, TFIIH core complex helicase subunit)
